Organism: Homo sapiens
Source: Rat Genome Database disease ontology annotations
Evidence codes: EXP inferred from experiment; IAGP association of genotype and phenotype

Genes annotated directly (1):
- GORAB (golgin, RAB6 interacting): EXP from CTD PMID:18997784; IAGP from ClinVar; IAGP from OMIM; 3 more

Disease: geroderma osteodysplasticum
A syndrome characterized by lax and wrinkled skin, progeroid features, hip dislocation, joint laxity, severe short stature/dwarfism, severe osteoporosis, vertebral abnormalities and spontaneous fractures, and developmental delay and mild intellectual deficit that has material basis in homozygous or compound heterozygous mutation in GORAB on 1q24.2.
Identifier: DOID:0111266
Synonyms: geroderma osteodysplastica; geroderma osteodysplastica hereditaria; gerodermia osteodysplastica; GO; GORAB-RELATED CONDITION; Walt Disney dwarfism
Parent terms: is a autosomal recessive disease; is a bone disease; is a syndrome; is a Genetic Skin Diseases; is a Dwarfism
